Farber lipogranulomatosis
Mus musculus, Alliance of Genome Resources disease annotations

A lipid storage disease that is characterized by abnormalities in swallowing, cognition, joint function, and central nervous system due to a deficiency in the enzyme ceramidase that results in sphingolipids deposition.

Identifier: DOID:0050464
Synonyms: AC deficiency; acid ceramidase deficiencies; acid ceramidase deficiency; ceramidase deficiencies; Ceramidase Deficiency; Farber's Disease
Parent terms: is a sphingolipidosis; is a lipid storage disease
Evidence codes: IEA electronic annotation; TAS traceable author statement

Associated genes (1):
- Asah1 (N-acylsphingosine amidohydrolase 1): implicated, TAS (Asah1<tm1Esc>) PMID:11829492; TAS (Asah1<tm1Medin>) PMID:23681708; TAS (Asah1<tm1.2Geno>) PMID:29908121 | implicated via orthology, IEA based on ASAH1 (Hsa)
